Organism: Xenopus tropicalis
Source: Gene Ontology annotations
Aspect: molecular function
Evidence codes: IBA biological aspect of ancestor; IEA electronic annotation

Genes annotated directly (4):
- xrn1 (5'-3' exoribonuclease 1): enables, IEA
- xrn2 (5'-3' exoribonuclease): enables, IEA
- wdr53 (WD repeat domain 53): enables, IBA
- rexo1: enables, IEA

Genes annotated directly: enables, IEA; IBA (5):
- aen (apoptosis enhancing nuclease)
- isg20l2
- rexo4
- rexo5
- XB5934250 (uncharacterized XB5934250)

Further genes annotated to more specific terms (51):
- enpp3 (ectonucleotide pyrophosphatase/phosphodiesterase 3)
- exd2
- eri2 (ERI1 exoribonuclease family member 2)
- pole (polymerase (DNA directed), epsilon, catalytic subunit)
- mre11 (MRE11 homolog, double strand break repair nuclease)
- dis3 (DIS3 homolog, exosome endoribonuclease and 3'-5' exoribonuclease)
- dclre1c (DNA cross-link repair 1C)
- fan1 (FANCD2/FANCI-associated nuclease 1)
- apex2 (apurinic/apyrimidinic endodeoxyribonuclease 2)
- proser1 (proline and serine rich 1)
- eri1 (exoribonuclease 1)
- toe1
- cpsf3 (cleavage and polyadenylation specific factor 3)
- apex1 (APEX nuclease (multifunctional DNA repair enzyme) 1)
- rad9a (RAD9 checkpoint clamp component A)
- mgme1
- exo1
- pold1 (polymerase (DNA directed), delta 1, catalytic subunit)
- dclre1a (DNA cross-link repair 1A)
- exd1
- nme7 (NME/NM23 family member 7)
- cnot8 (CCR4-NOT transcription complex subunit 8)
- exog (exo/endonuclease G)
- LOC101734301 (flap endonuclease 1)
- dis3l2 (DIS3 like 3'-5' exoribonuclease 2)
- pld3 (phospholipase D family member 3)
- trir (telomerase RNA component interacting RNase)
- fen1 (flap structure-specific endonuclease 1)
- rad9b (RAD9 checkpoint clamp component B)
- tatdn1 (TatD DNase domain containing 1)
- dis3l (DIS3 like exosome 3'-5' exoribonuclease)
- dclre1b (DNA cross-link repair 1B)
- trex2
- pan2 (poly(A) specific ribonuclease subunit PAN2)
- noct (nocturnin)
- wrn (Werner syndrome, RecQ helicase-like)
- LOC116407079 (uncharacterized LOC116407079)
- exosc10 (exosome component 10)
- cnot7 (CCR4-NOT transcription complex subunit 7)
- eri3 (ERI1 exoribonuclease family member 3)
- cnot6l (CCR4-NOT transcription complex subunit 6-like)
- exd3
- aplf (aprataxin and PNKP like factor)
- pnpt1 (polyribonucleotide nucleotidyltransferase 1)
- polg (polymerase (DNA) gamma, catalytic subunit)
- meiob (meiosis specific with OB domains)
- enpp2 (ectonucleotide pyrophosphatase/phosphodiesterase 2)
- rexo2
- enpp1 (ectonucleotide pyrophosphatase/phosphodiesterase 1)
- parn (poly(A)-specific ribonuclease)
- usb1 (U6 snRNA biogenesis phosphodiesterase 1)

GO term: exonuclease activity
Catalysis of the hydrolysis of ester linkages within nucleic acids by removing nucleotide residues from the 3' or 5' end.
Identifier: GO:0004527
Parent terms: is a nuclease activity; is a hydrolase activity, acting on ester bonds
Child terms with annotated genes: phosphodiesterase I activity (4); DNA exonuclease activity (19); RNA exonuclease activity (23); 3'-5' exonuclease activity (37); 5'-3' exonuclease activity (14)
